GO term: nephric duct elongation
Species: Homo sapiens
Database: Gene Ontology annotations
Description: The process in which the nephric duct grows along its axis. A nephric duct is a tube that drains a primitive kidney.
Identifier: GO:0035849
Parent terms: is a developmental growth involved in morphogenesis; part of nephric duct morphogenesis
Aspect: biological process
Evidence codes: IEA electronic annotation

Genes annotated directly (1):
- LHX1 (LIM homeobox 1): involved in, IEA
